endosome to plasma membrane transport vesicle (GO:0070381)
Mus musculus, miEAA, GO Annotations indirect mature

microRNAs (13):
mmu-miR-106a-5p, mmu-miR-200b-3p, mmu-miR-743b-3p, mmu-miR-324-3p, mmu-miR-362-5p, mmu-miR-17-5p, mmu-miR-16-5p, mmu-miR-15a-5p, mmu-miR-20a-5p, mmu-miR-743a-3p, mmu-miR-135a-5p, mmu-miR-301b-3p, mmu-miR-541-5p
